Phenotype: posterior lateral line placode
Species: Danio rerio
Database: ZFIN single-gene phenotypes, by affected structure or process
Description: Dorsolateral placode that gives rise to the posterior lateral line.
Identifier: ZFA:0001156
Synonyms: posterior lateral line placodes
Parent terms: is a dorsolateral placode; part of posterior lateral line system
Aspect: zebrafish anatomy

Genes whose perturbation gives this phenotype (1):
- mib1 (MIB E3 ubiquitin protein ligase 1): (has extra parts of type sensory neuron) mib1<ta52b/ta52b> ZDB-PUB-970210-17
